# response to jasmonic acid (GO:0009753)

Organism: Arabidopsis thaliana
Source: miEAA, GO Annotations indirect mature

microRNAs (1):
ath-miR163
